Organism: Mus musculus
Source: TFLink, small- and large-scale evidence

Targets (8):
- H2-Aa (histocompatibility 2, class II antigen A, alpha)
- H2-Ab1 (histocompatibility 2, class II antigen A, beta 1)
- H2-DMa (histocompatibility 2, class II, locus DMa)
- H2-DMb1 (histocompatibility 2, class II, locus Mb1)
- H2-Ea (histocompatibility 2, class II antigen E alpha)
- H2-Eb1 (histocompatibility 2, class II antigen E beta)
- H2-Oa (histocompatibility 2, O region alpha locus)
- H2-Ob (histocompatibility 2, O region beta locus)

Transcription factor: Rfxank (regulatory factor X-associated ankyrin-containing protein)
